GO term: oxidized base lesion DNA N-glycosylase activity
Species: Aspergillus nidulans FGSC A4
Database: Gene Ontology annotations
Description: Catalysis of the removal of oxidized bases by cleaving the N-C1' glycosidic bond between the target damaged DNA base and the deoxyribose sugar. The reaction releases a free base and leaves an apurinic/apyrimidinic (AP) site.
Identifier: GO:0000702
Parent terms: is a DNA N-glycosylase activity
Child terms with annotated genes: oxidized pyrimidine nucleobase lesion DNA N-glycosylase activity (1); oxidized purine nucleobase lesion DNA N-glycosylase activity (2)
Aspect: molecular function
Evidence codes: IEA electronic annotation

Genes annotated directly (3):
- ANIA_10978 (endonuclease III domain-containing protein): enables, IEA
- ANIA_06682 (8-oxoguanine glycosylase OGG1): enables, IEA
- ANIA_10840 (endonuclease III domain-containing protein): enables, IEA

Further genes annotated to more specific terms (1):
- ANIA_03629 (putative formamidopyrimidine-DNA glycosylase)
